lymphatic malformation 12
Homo sapiens, GenCC gene-disease validity submissions

Identifier: MONDO:0031043

Genes (1):
- MDFIC (MyoD family inhibitor domain containing): moderate (autosomal recessive, Ambry Genetics); strong (autosomal recessive, Labcorp Genetics (formerly Invitae)) PMID:35235341; strong (autosomal recessive, PanelApp Australia) PMID:35235341
